Organism: Homo sapiens
Source: miEAA, miRWalk Diseases mature

microRNAs (57):
- hsa-miR-106a-5p
- hsa-miR-34b-5p
- hsa-miR-15a-5p
- hsa-miR-125b-5p
- hsa-miR-128-3p
- hsa-miR-22-3p
- hsa-miR-181a-5p
- hsa-miR-29a-3p
- hsa-miR-93-5p
- hsa-miR-125a-5p
- hsa-miR-130a-3p
- hsa-miR-20b-5p
- hsa-miR-155-5p
- hsa-miR-19b-3p
- hsa-miR-198
- hsa-miR-143-3p
- hsa-miR-424-5p
- hsa-miR-126-3p
- hsa-miR-122-5p
- hsa-miR-200a-3p
- hsa-miR-92a-3p
- hsa-miR-320a-3p
- hsa-miR-106b-5p
- hsa-miR-199a-5p
- hsa-miR-30a-5p
- hsa-miR-135b-5p
- hsa-miR-153-3p
- hsa-miR-10a-5p
- hsa-miR-181b-5p
- hsa-miR-26a-5p
- hsa-miR-24-3p
- hsa-miR-130b-3p
- hsa-miR-221-3p
- hsa-let-7a-5p
- hsa-miR-101-3p
- hsa-miR-29b-3p
- hsa-miR-196b-5p
- hsa-miR-21-5p
- hsa-miR-34b-3p
- hsa-miR-346
- hsa-miR-128-2-5p
- hsa-miR-223-3p
- hsa-miR-124-3p
- hsa-miR-569
- hsa-miR-34a-5p
- hsa-miR-150-5p
- hsa-miR-485-3p
- hsa-miR-505-3p
- hsa-miR-145-5p
- hsa-miR-16-5p
- hsa-miR-204-5p
- hsa-miR-222-3p
- hsa-miR-503-5p
- hsa-miR-34c-5p
- hsa-miR-326
- hsa-miR-107
- hsa-miR-9-5p

microRNA set: Leukemia
